Organism: Homo sapiens
Source: Enrichr library Epigenomics Roadmap HM ChIP-seq
Set type: genes marked by a histone modification in a cell type, from ChIP-seq
Resource: http://www.roadmapepigenomics.org/

Genes (81):
ACSS3, ANPEP, ARHGAP39, BARHL1, BDNF, BIRC8, BOK, BSX, CDC27, CDH18, CDH6, DBX1, DLX6-AS1, EBF3, ELFN1, ELMOD1, EPHA5, FAAH, GRIK2, GVINP1, HOXD11, HTR1B, IMPACT, KCNC3, KRTAP10-1,
KRTAP10-10, KRTAP10-11, KRTAP10-12, KRTAP10-2, KRTAP10-3, KRTAP10-4, KRTAP10-5, KRTAP10-6, KRTAP10-8, KRTAP10-9, KRTAP12-2, KRTAP12-3, LHX8, LIN28B, LRFN5, LY6H, MAPK4, MCC, MEGF10, MGST1, MIR196B, MIR615, MYF6, NOS3, NPS,
NXPH1, OR10H3, OR10H4, OR2AT4, OR4C45, PCDH17, PCDHB1, PCDHB5, PCP4L1, PCSK1, PDGFC, PRB1, PRB2, PRB3, PRB4, PRH1, PRH2, RANBP17, REG1A, REG1B, SCG3, SEMA3D, SNX16, STXBP5L, TARM1,
TFAP2A, THRB, TJP1, TYRP1, VGLL2, XIAP

Set: H3K9me3 CD4+ CD25+ CD127- Treg Primary Cells
